Organism: Caenorhabditis elegans
Source: Alliance of Genome Resources disease annotations
Evidence codes: IEA electronic annotation

Associated genes (1):
- sws-1 (SWIM-type domain-containing protein): implicated via orthology, IEA based on ZSWIM7 (Hsa)

Disease: spermatogenic failure 71
A spermatogenic failure characterized by nonobstructive azoospermia that has material basis in homozygous mutation in the ZSWIM7 gene on chromosome 17p12.
Identifier: DOID:0070570
Synonyms: SPGF71
Parent terms: is a autosomal recessive disease; is a spermatogenic failure
